Organism: Mus musculus
Source: RegNetwork

Targets (6):
- Ldb1 (LIM domain binding 1)
- Isl2 (insulin related protein 2 (islet 2))
- Ldb2 (LIM domain binding 2)
- Ssbp2 (single-stranded DNA binding protein 2)
- Lhx9 (LIM homeobox protein 9)
- Cers2 (ceramide synthase 2)

Regulator: Pygo1 (pygopus 1)
